Transcription factor: ZNF585B (zinc finger protein 585B)
Species: Homo sapiens
Database: ChEA3 tissue library, all tissues
Content: genes co-expressed with the factor in samples of this tissue

Co-expressed genes (300):
HLA-V MROH7 NUPR1 BORCS8 BTBD19 AC079248.1 ADAP1 POU2AF1 KCNJ6 TARM1 FAM27E3 FAM9A AC079753.4 MYLK3 RP11-814E24.1 PPIAL4G RP11-12A20.6 ATXN3 RP11-536C10.3 PIPSL NDP RBM47 AGO2 SEPTIN7P2 ADGRF2P
AC026150.6 RP11-216M21.1 GOLGA2P9 FLRT2 AC009299.4 PRR36 SCLY CSMD1 GOLGA6L6 TTC7B KRT26 ACKR2 TMEM78 IGSF9 RP11-822E23.6 GSG1L KCNMB1 FAM169BP RP13-279N23.2 ARL10 GRM2 HMGB3P20 RNFT2 GOLGA6L17P C9orf152
RP11-124L9.2 GOLGA6L22 RPLP0P2 AL136097.1 PARP11 SHISA9 CSTPP1 RP11-578F21.4 GOLGA6L2 RP11-483E23.2 KCNK6 FAM27E2 MC2R PDP2 ZNF19 BPIFA3 GOLGA6L7 AC013439.4 KSR2 MUC4 CCER1 TBC1D3B TEX101 CACNA1A FAM153A
GOLGA6D SPEM2 RBMS3 WDR87 STARD9 CCDC187 ZC3H11D PGPEP1 P4HA2 SMKR1 WTIP SPMAP2 PCSK5 DNAJB8 FRK ADAMTSL3 AL023806.1 FAM153B HMGB1P17 TBATA NEFHP1 UBL4B ZDHHC19 LRRC37A4P SMG1P7
CCDC125 BOD1L2 TBC1D29P TEX44 RP11-1023L17.2 GOLGA2P6 RP11-566K19.5 CYLC2 REXO1L1P MYH7B KIF26B CLEC2B MCF2L2 SMCP RASEF NPIPB4 GABRA2 C3orf22 MTRNR2L11 PGK2 ACTL7B OR11K1P TMCO5B LELP1 TTLL8
ASTN2 TMEM191C ZNF66 TCP11 PLEKHG4B RP11-613H2.1 ACSBG2 TBC1D3I GARIN5B SPATA31E1 FSIP2 RP11-457D20.2 ZNF670-ZNF695 KYNU SPPL2C POU2F3 ABC13-47488600E17.1 HNRNPA1P54 GOLGA6B ASB3 HOOK3 H1-7 CDK11A GTF2IP20 HOXB13
FAM228B TMEM212 RPAP2 INTU CCDC122 C10orf62 SPATA31D5P RP11-844G16.1 FAM186A TPD52L3 RP11-404K5.2 TSSK6 SFT2D2 GOLGA6L5P SPATA31F1 DLGAP3 TSSK2 RP11-12A20.4 KIAA1328 NAV3 FAM187B ODF1 AC130709.1 LTBR LRTM3
EVX1 CARD10 SPATA3 OTOG SPATA31A5 WDR90 GOLGA6L10 GOLGA8F ALPK1 UBQLN3 LSAMP SPATA6L CCDC136 OR2H1 TMEM191A ADAM6 FAM241A SPZ1 SULT1B1 NEDD4 ELOA3P SHISAL2A ACOT11 WDPCP KIF2B
HOMER2P2 KDELR1 GOLGA8O TBC1D28 GPC2 RP11-726G1.1 RPS6KA5 MIPOL1 HOXB8 PDE10A RSPO4 CATSPERG TNP1 FSCB CCDC185 PRR30 CLN5 CFAP69 WFDC1 CALR3 TRIM17 PCDHA4 C22orf46P ACTRT2 MROH5
GARIN1B RP11-526D8.7 RP11-24M17.5 ANKMY1 PGM5P2 PRM2 RNF151 LPIN1 RP11-455G16.1 C2CD3 SLC22A9 C20orf173 RP11-38O23.4 RP11-100G15.12 TPPP2 CCDC188 PLCXD3 PCSK4 MTRFR CSMD2 RGS22 GSG1 SRRM4 NRN1 CIMAP1D
ACKR5 RP11-147L13.7 DUSP21 SPEM1 PROSER3 EFCAB12 SACK1F ZNF445 CCDC196 NSUN4 ODF2L FNDC8 AC156455.2 RP11-486O13.5 HTN1 AP002962.1 ZNF26 CACNA1D LINC02898 ATP9B HELB PHF7 CDKL5 SRD5A1 TSKS
TMEM182 TBC1D3K CSPG4P12 TMEM45A CYSLTR1 SRRM5 TTLL6 MTCL2 GARIN3 BLOC1S6 EYS EPB41L4A OLA1P3 DRICH1 ARHGAP33 RP11-104H15.12 LINC01347 CYB5R5 LMNTD2 CAPZA3 ACTL7A PPP1R2C CFAP92 SLC6A10P CRISP2
